GO term: negative regulation of double-strand break repair via homologous recombination
Species: Mus musculus
Database: Gene Ontology annotations
Description: Any process that stops, prevents, or reduces the frequency, rate or extent of double-strand break repair via homologous recombination.
Identifier: GO:2000042
Synonyms: negative regulation of HDR; negative regulation of homologous recombinational repair; negative regulation of homology-directed repair; negative regulation of HRR; negative regulation of Rad51-dependent recombinational repair; negative regulation of Rhp51-dependent recombinational repair
Parent terms: is a regulation of double-strand break repair via homologous recombination; is a negative regulation of DNA recombination; is a negative regulation of double-strand break repair
Regulates: negatively regulates double-strand break repair via homologous recombination
Aspect: biological process
Evidence codes: IBA biological aspect of ancestor; IDA direct assay; IEA electronic annotation; IGI genetic interaction; IMP mutant phenotype; ISO sequence orthology; ISS sequence or structural similarity

Genes annotated directly (17):
- C1qbp (complement component 1, q subcomponent binding protein): involved in, ISS; ISO
- Cgas (cyclic GMP-AMP synthase): involved in, IMP PMID:30356214; IDA PMID:31544964; ISS; IBA; 2 more
- Csnk2a1 (casein kinase 2, alpha 1 polypeptide): involved in, ISS
- Fancb (Fanconi anemia, complementation group B): acts upstream of or within, IGI with Recql5 PMID:25520194 | involved in, IBA
- Fbh1 (F-box DNA helicase 1): involved in, IMP PMID:24108124; IEA; ISO
- Fignl1 (fidgetin-like 1): involved in, IMP PMID:37439366; IDA PMID:39636933; IEA; ISO
- Firrm (FIGNL1 interacting regulator of recombination and mitosis): involved in, IMP PMID:37439366; IEA; ISO
- Helb (helicase (DNA) B): involved in, IMP PMID:26774285; IBA; IEA; ISO
- Klhl15 (kelch-like 15): involved in, ISS; IBA; IEA; ISO
- Kmt5a (lysine methyltransferase 5A): involved in, ISO
- Parpbp (PARP1 binding protein): involved in, IEA; ISS; IBA; ISO
- Polq (polymerase (DNA directed), theta): involved in, IDA PMID:25642960; IMP PMID:28687761; IDA PMID:29058711; IEA; 1 more
- Recql5 (RecQ protein-like 5): acts upstream of or within, IGI with Fancb PMID:25520194
- Rif1 (replication timing regulatory factor 1): involved in, IMP PMID:23306437; IMP PMID:23333305; IEA; ISO
- Shld1 (shieldin complex subunit 1): involved in, IBA; IEA; ISO
- Shld3 (shieldin complex subunit 3): involved in, IBA; IEA; ISO
- Trp53bp1 (transformation related protein 53 binding protein 1): involved in, IDA PMID:20362325; IMP PMID:23333305; IEA; ISO

Genes annotated directly: acts upstream of or within, ISO (4):
- Atm (ataxia telangiectasia mutated)
- Gfi1 (growth factor independent 1 transcription repressor)
- Pias4 (protein inhibitor of activated STAT 4)
- Prmt1 (protein arginine N-methyltransferase 1)

Genes annotated directly: involved in, IEA; ISO (5):
Abl1, Kat5, Senp3, Shld2, Mad2l2

Genes annotated directly: involved in, ISS; IEA; ISO (4):
- Radx (RPA1 related single stranded DNA binding protein, X-linked)
- Ubqln4 (ubiquilin 4)
- Smchd1 (SMC hinge domain containing 1)
- Plk1 (polo like kinase 1)
